Organism: Homo sapiens
Source: CellMarker 2.0
Tissue: Undefined
Condition: normal

Marker genes (20):
- BATF (basic leucine zipper ATF-like transcription factor): company (PMID )
- BCL6 (BCL6 transcription repressor): company (PMID )
- CD3: company (PMID )
- CD4 (CD4 molecule): company (PMID )
- CD40LG (CD40 ligand): reported as CD154; company (PMID )
- CD84 (CD84 molecule): company (PMID )
- CXCR3 (C-X-C motif chemokine receptor 3): reported as CD183; company (PMID )
- CXCR5 (C-X-C motif chemokine receptor 5): reported as CD185; company (PMID )
- ICOS (inducible T cell costimulator): reported as CD278; company (PMID )
- IL-12: company (PMID )
- IL22 (interleukin 22): reported as IL-21; company (PMID )
- IL6 (interleukin 6): reported as IL-6; company (PMID )
- IL6R (interleukin 6 receptor): reported as CD126; company (PMID )
- IRF4 (interferon regulatory factor 4): company (PMID )
- MAF (MAF bZIP transcription factor): company (PMID )
- PDCD1 (programmed cell death 1): reported as CD279; company (PMID )
- SLAMF1 (signaling lymphocytic activation molecule family member 1): reported as CD150; company (PMID )
- STAT3 (signal transducer and activator of transcription 3): company (PMID )
- TCR alpha/beta: company (PMID )
- TNFSF4 (TNF superfamily member 4): reported as CD252; company (PMID )

Cell type: Follicular helper (Tfh) T cell, Undefined
Cell Ontology: CL:0002038
